Organism: Homo sapiens
Source: Harmonizome dataset CCLE Cell Line Gene CNV Profiles
Set type: cell line
Association: gene-cell line associations by copy number variation of gene across cell lines
Measurement: copy number variation by microarray

High copy number (10):
B3GAT2, LHFPL3, FAM245A, CCDC88A, PDE5A, CHEK2P2, ATP2B3, ACOT2, NUTM2D, SDHAP2

Low copy number (59):
- DENND1B (DENN domain containing 1B)
- CTNNBL1 (catenin beta like 1)
- PRB1 (proline rich protein BstNI subfamily 1)
- TMEM156 (transmembrane protein 156)
- PPP1R13B-DT (PPP1R13B divergent transcript)
- PANK4 (pantothenate kinase 4 (inactive))
- AKIRIN1 (akirin 1)
- STXBP5-AS1 (STXBP5 antisense RNA 1)
- TXK (TXK tyrosine kinase)
- CFHR4 (complement factor H related 4)
- PSMB9 (proteasome 20S subunit beta 9)
- GALNS (galactosamine (N-acetyl)-6-sulfatase)
- RIMBP2 (RIMS binding protein 2)
- MTHFD2L (methylenetetrahydrofolate dehydrogenase (NADP+ dependent) 2 like)
- TMEM178B (transmembrane protein 178B)
- F8 (coagulation factor VIII)
- QTGAL (queuosine-tRNA galactosyltransferase)
- ATP9B (ATPase phospholipid transporting 9B)
- TAP1 (transporter 1, ATP binding cassette subfamily B member)
- LINC00707 (long intergenic non-protein coding RNA 707)
- TEC (tec protein tyrosine kinase)
- CSGALNACT1 (chondroitin sulfate N-acetylgalactosaminyltransferase 1)
- FAM20A (FAM20A golgi associated secretory pathway pseudokinase)
- BICC1 (BicC family RNA binding protein 1)
- QPRT (quinolinate phosphoribosyltransferase)
- CNKSR3 (CNKSR family member 3)
- DAOA (D-amino acid oxidase activator)
- DAOA-AS1 (DAOA antisense RNA 1)
- PRB2 (proline rich protein BstNI subfamily 2)
- TARP (TCR gamma alternate reading frame protein)
- SGF29 (SAGA complex associated factor 29)
- SULT1A2 (sulfotransferase family 1A member 2)
- SNTG1 (syntrophin gamma 1)
- MGST2 (microsomal glutathione S-transferase 2)
- AK5 (adenylate kinase 5)
- GRIK2 (glutamate ionotropic receptor kainate type subunit 2)
- MXI1 (MAX interactor 1, dimerization protein)
- PKD1L2 (polycystin 1 like 2 (gene/pseudogene))
- XKR4 (XK related 4)
- KALRN (kalirin RhoGEF kinase)
- SULT1A1 (sulfotransferase family 1A member 1)
- GYPB (glycophorin B (MNS blood group))
- ABR (ABR activator of RhoGEF and GTPase)
- FBXL7 (F-box and leucine rich repeat protein 7)
- SLX1A-SULT1A3 (SLX1A-SULT1A3 readthrough (NMD candidate))
- SLX1A (structure-specific endonuclease subunit SLX1A)
- SLX1B (structure-specific endonuclease subunit SLX1B)
- SULT1A3 (sulfotransferase family 1A member 3)
- SULT1A4 (sulfotransferase family 1A member 4)
- LOC613038
- LOC388242
- BOLA2B (bolA family member 2B)
- SLX1B-SULT1A4 (SLX1B-SULT1A4 readthrough (NMD candidate))
- BOLA2 (bolA family member 2)
- LOC606724 (coronin 1A pseudogene)
- SMG1P2 (SMG1 pseudogene 2)
- RALYL (RALY RNA binding protein like)
- WASHC2C (WASH complex subunit 2C)
- AGAP4 (ArfGAP with GTPase domain, ankyrin repeat and PH domain 4)

Gene set: HUT102
disease: lymphoma; mycosis fungoides (Cell Line Ontology, CLO_0004303)
